Gene list: PMC3669416-pone.0064838.s005.xls-mTP53-TP53 TP53
Species: Homo sapiens
Database: Enrichr library Rummagene transcription factors
Study: PMC3669416
Set type: gene sets mined from supplementary tables of open-access papers
Resource: https://rummagene.com/

Genes (227):
ADRM1 AFDN APBB1 APLP1 AR ARAF ARRB1 ASCC2 ATAD3A ATAD3B ATAD3C ATP5MF ATR AURKA BAG6 BCCIP BCL3 BICD2 BLM BRCA1 BRCA2 BTK BTRC CACNA1A CALM1
CCDC85B CCDC88A CDC25B CDC5L CDK9 CDKN1A CENPB CHAF1A CHD3 CPNE7 CREBBP CSNK2A1 CSNK2A3 CSNK2B CTBP1 CTNNB1 CYLD DVL1 DVL1P1 DYNC1H1 EIF3F EP300 ERCC4 ESCO1 ESR1
EXO1 FAF1 FANCA FANCD2 FBXL5 FBXW11 FBXW8 FOS FYN GAS7 GBP1 GBP2 GBP3 GRB2 GSE1 GTF2F1 GTF2I HDAC1 HDAC2 HDAC3 HDAC5 HERC2 HIPK2 HMG20B HNRNPA2B1
HNRNPK HSP90AA1 HSP90AA4P HSP90B1 HSP90B2P HSPA1A HUWE1 IKBKG IMMT INSR IRAK1 IRS1 ITCH JUN KBTBD7 KDM1A KDM5B KHDRBS1 KIT LLGL1 LRIF1 LYN MAPK14 MAPK6 MARK4
MCL1 MDC1 MDM2 MGMT MPDZ MRE11 MRPL58 MRPS22 MSH2 MSH6 MTA2 NBN NCOA6 NCOR2 NDRG1 NEURL4 NFKBIA NR2E1 NR3C1 NSFL1C NT5C2 NUCLEOLIN OBSL1 OGA PAFAH1B1
PALS1 PARD3 PARD6A PCK1 PHF21A PIAS3 PIK3R1 PIN1 PLK1 PLOD1 PMS1 PNMA1 PNMA2 POLR2B PPARD PRKACA PRKCZ PRMT1 PSMA1 PSMA2 PSMA3 PSMC1 PSMC5 PSMD10 PSMD14
PSMD2 PSMD6 PTEN PTN RAD21 RAD51 RANBP9 RASA1 RASSF8 RB1 RBBP7 RCOR1 RFC1 RIPK1 RNPS1 RPA1 RPA2 RPA3 RREB1 SDHA SETDB1 SFN SIAH1 SIN3A SIRT1
SLX1A SLX1B SLX4 SMAD1 SMAD2 SMAD3 SMARCA2 SNAI1 SNCA SPIB SRC SRF SRRM1 SRRM2 STAU1 STUB1 SUMO1 SUMO2 SYN1 TAL1 TERF1 TLE1 TNFRSF1A TOP3A TP53
TP53BP2 TRAF6 TSC1 TUBA1A TUBB2B TUBB3 UBA5 UBC UBE2I UCHL5 UFD1 UIMC1 UNC119 USP11 USP14 USP19 USP9X VCP WAS WRAP73 YTHDC1 YTHDC2 YWHAB YWHAG YWHAH
YWHAZ ZBTB16
